Organism: Mus musculus
Source: Rat Genome Database disease ontology annotations
Evidence codes: IAGP association of genotype and phenotype; ISO sequence orthology

Genes annotated directly (1):
- Krt71 (keratin 71): IAGP from MouseDO; ISO from OMIM; ISO from ClinVar PMID:25741868

Disease: hypotrichosis 13
A hypotrichosis that has material basis in a autosomal dominant mutation of the KRT71 gene on chromosome 12q13.13.
Identifier: DOID:0110710
Synonyms: HYPT13
Parent terms: is a autosomal dominant disease; is a hypotrichosis
